Organism: Homo sapiens
Source: ChEA3 tissue library, brain
Content: genes co-expressed with the factor in samples of this tissue

Co-expressed genes (300):
MTCYBP29, CIRSR, WBP4, TMEM176A, RAB27A, KLK13, ZNG1E, RANP2, ADH4, RP1-85D24.2, CFL1P8, KRT38, RP11-373A6.1, TREML4, PRODH2, RP11-959F10.4, RP11-386I23.1, GAGE1, RP11-382B18.3, SCART1, AL365202.1, RBM17P1, STOM, SLC22A25, CYLC1,
PLA2G7, RP11-108A14.2, DELEC1, CTC-507E2.2, TCF23, DEFB109D, ZNF649, AICDA, ABCC5, MROH2B, PALMD, ZNF19, NR4A2, RNF223, IL12RB1, SLC5A1, FOXD4L3, AC007390.4, AC004019.10, HERC2P8, TSPAN10, PLEKHA5, HERC2P5, UGT2A1, CUEDC2,
PNLIPRP1, SIGLEC10, ZC3H11A, CASP14, RPS3AP22, ANKLE1, NECTIN3, TECRL, RPL31P47, HNRNPA1P27, MYOM3, RBM17P2, ASB4, ACSM3, EFCAB3, HCAR1, GGT6, ZC3H11D, CTCFL, FAM180B, C1orf56, DNAH3, SLC6A14, PKD1L2, WTAP,
UBE2Q2P2, NIBAN3, HSPE1P9, ABCB9, CEP89, CTD-2554C21.2, RPL37P15, PARP15, CNOT9, MCOLN2, RP11-1023L17.1, CATSPER2P1, ULK4P3, GALR1, SKINT1L, AMD1P4, RP11-568K15.1, FSD1L, COX18, OR7E55P, LUC7L3, GTSF1, EXOSC2, PDE6A, RP11-507K13.6,
SLC34A2, ADGRE2, IZUMO2, LYL1, KCNA7, RP5-1000K24.2, STAT2, NCMAP, ZNF969P, CPN2, ZNF551, RPL31P52, NMNAT1, MAGI3, CIMIP5, MCOLN3, OCLN, GADL1, TRAIP, STAG3L3, NPFFR1, SPN, KLHL7, SACK1F, CELA2A,
TOB1, TNIP3, RP11-307A17.2, EFCAB5, ARHGAP15, DDX47, RP11-749H20.3, RPL21P28, GEN1, DOCK8-AS1, SLC10A1, SHOC1, NUDT19, CA6, SIGLEC11, ZNF540, TLK1, RP11-228M15.1, CERKL, RP11-153M7.3, GLIPR1L2, G6PC1, KIR3DX1, TPH2, CLEC7A,
CD300LG, ZNF286A, BSND, CTD-2206N4.4, KIAA0586, SCIN, MLLT10, TMEM236, AP002962.1, AC156455.2, IQCF3, DAAM1, ALG11, STRN3, RANBP17, DCLRE1C, C5AR2, IYD, KCNK6, HNRNPH1, MDS2, TMEM105, C2CD4A, CCL28, F2RL3,
UGT1A1, HNRNPA1P3, ZC3H11B, C6orf132, CTD-2116N17.1, EPPIN, AC010412.1, AC022405.1, PAN3, ARGLU1, RP11-74M13.4, TRA2A, RP11-201O14.1, RP11-762H8.2, IKZF3, GBP4, EYA3, ATP8B3, CEP152, TNFRSF9, SOX11, NEUROG2, SULT1C2, MDM4, CTB-134H23.3,
RP13-198D9.4, EIF4E, DSG3, SET, GSG1, CLEC4C, DYNAP, SEC14L6, AC008565.1, PTBP2, ZNF716, FANCD2, PRRG4, REXO1L1P, AC111200.2, EIF6, MARCKSL1P2, POTEC, FBXO48, RP11-252A24.2, USHBP1, CLLU1, CYP4F8, FAM76A, TGIF1,
CTRC, FCN1, SACK1C, TEX35, RPAIN, KLRD1, KCNE4, GTF2IP7, COLEC11, SIGLEC14, SDAD1P4, RP11-286N22.8, SHISAL2A, LIX1, LCLAT1, DUOX2, STX8P1, RP1-76C18.1, KIF23, ZNF674, EYS, CFAP69, CASP10, PATE4, ZNF557,
CIROZ, PSD4, LY9, ZNF383, ATP6V0D2, CLNK, RASGRP4, HNF4A, HTN1, BARD1, METTL21EP, ANKS4B, TRAF3IP2, SLC25A45, RNF125, REST, TAF1L, RPL7P33, ALPK1, AGGF1P8, CTC-281F24.3, SAR1A, LCTL, GCSAML, PRORSD1P,
TRIM72, NXNL2, ACOT11, TMEM209, ZNF662, ZNF548, NANOG, SKIDA1, NUP155, PHB1P3, CTSLP2, EEF1A1P5, CYSLTR1, DAPK2, UGT1A7, ZKSCAN3, PTPN7, CHP2, MRPL42, TOR1AIP2, GGTLC2, XKR5, TSLIG3C, NUGGC, AGO1

Transcription factor: TBX4 (T-box transcription factor 4)
